Gene class: Metabolic proteins
Species: Homo sapiens
Database: Human Protein Atlas

Genes (2882):
A4GALT, A4GNT, AAAS, AACS, AADAC, AADAT, AANAT, AARS1, AASDH, AASDHPPT, AASS, ABAT, ABCA1, ABCA3, ABCA4, ABCA8, ABCB1, ABCB11, ABCB4, ABCB6, ABCC1, ABCC11, ABCC2, ABCC3, ABCC4,
ABCC5, ABCC8, ABCC9, ABCD1, ABCD2, ABCD3, ABCG1, ABCG2, ABCG5, ABCG8, ABHD12, ABHD5, ABHD6, ABO, ABTB2, ACAA1, ACAA2, ACACA, ACACB, ACAD11, ACAD8, ACAD9, ACADL, ACADM, ACADS,
ACADSB, ACADVL, ACAT1, ACAT2, ACE, ACE2, ACER1, ACER2, ACER3, ACHE, ACLY, ACMSD, ACO1, ACO2, ACOD1, ACOT1, ACOT11, ACOT12, ACOT13, ACOT2, ACOT4, ACOT6, ACOT7, ACOT8, ACOT9,
ACOX1, ACOX2, ACOX3, ACP2, ACP3, ACP4, ACP5, ACP6, ACP7, ACSBG1, ACSBG2, ACSF2, ACSF3, ACSL1, ACSL3, ACSL4, ACSL5, ACSL6, ACSM1, ACSM2A, ACSM2B, ACSM3, ACSM4, ACSM5, ACSS1,
ACSS2, ACSS3, ACY1, ACY3, ACYP1, ACYP2, ADA, ADA2, ADCY1, ADCY10, ADCY2, ADCY3, ADCY4, ADCY5, ADCY6, ADCY7, ADCY8, ADCY9, ADH1A, ADH1B, ADH1C, ADH4, ADH5, ADH6, ADH7,
ADHFE1, ADI1, ADK, ADO, ADPGK, ADPRH, ADPRM, ADSL, ADSS1, ADSS2, AFMID, AGA, AGK, AGL, AGMAT, AGPAT1, AGPAT2, AGPAT3, AGPAT4, AGPAT5, AGPS, AGXT, AGXT2, AHCTF1, AHCY,
AHCYL2, AICDA, AK1, AK2, AK3, AK4, AK5, AK6, AK7, AK8, AK9, AKR1A1, AKR1B1, AKR1B10, AKR1B15, AKR1C1, AKR1C2, AKR1C3, AKR1C4, AKR1D1, AKR7A2, AKR7A3, ALAD, ALAS1, ALAS2,
ALB, ALDH18A1, ALDH1A1, ALDH1A2, ALDH1A3, ALDH1B1, ALDH1L1, ALDH1L2, ALDH2, ALDH3A1, ALDH3A2, ALDH3B1, ALDH3B2, ALDH4A1, ALDH5A1, ALDH6A1, ALDH7A1, ALDH8A1, ALDH9A1, ALDOA, ALDOB, ALDOC, ALG1, ALG10, ALG10B,
ALG11, ALG12, ALG13, ALG14, ALG1L2, ALG2, ALG3, ALG5, ALG6, ALG8, ALG9, ALLC, ALOX12, ALOX12B, ALOX15, ALOX15B, ALOX5, ALOXE3, ALPG, ALPI, ALPL, ALPP, AMACR, AMD1, AMDHD1,
AMDHD2, AMFR, AMN, AMPD1, AMPD2, AMPD3, AMT, AMY1A, AMY1B, AMY1C, AMY2A, AMY2B, ANAPC11, ANPEP, ANXA3, AOAH, AOC1, AOC2, AOC3, AOX1, AP1G1, APIP, APOB, APOBEC4, APOC1,
APOC2, APOC3, APOE, APRT, AQP1, AQP10, AQP2, AQP3, AQP4, AQP5, AQP6, AQP7, AQP8, AQP9, ARCN1, ARG1, ARG2, ARID4B, ARSA, ARSB, ARSD, ARSL, ART1, ART3, ART4,
ART5, AS3MT, ASAH1, ASAH2, ASB12, ASH1L, ASL, ASMT, ASNS, ASPA, ASPG, ASPH, ASPNAT, ASRGL1, ASS1, ATE1, ATG9B, ATIC, ATP10A, ATP11A, ATP11C, ATP12A, ATP1A1, ATP1A2, ATP1A3,
ATP1A4, ATP1B1, ATP1B2, ATP1B3, ATP1B4, ATP2A1, ATP2A2, ATP2A3, ATP2B1, ATP2B2, ATP2B3, ATP2B4, ATP2C1, ATP2C2, ATP4A, ATP4B, ATP5F1A, ATP5F1B, ATP5F1C, ATP5F1D, ATP5F1E, ATP5MC1, ATP5MC2, ATP5MC3, ATP5ME,
ATP5MF, ATP5MG, ATP5MGL, ATP5MJ, ATP5MK, ATP5PB, ATP5PD, ATP5PF, ATP5PO, ATP6AP1, ATP6V0A1, ATP6V0A2, ATP6V0A4, ATP6V0B, ATP6V0C, ATP6V0D1, ATP6V0D2, ATP6V0E1, ATP6V1A, ATP6V1B1, ATP6V1B2, ATP6V1C1, ATP6V1C2, ATP6V1D, ATP6V1E1,
ATP6V1E2, ATP6V1F, ATP6V1G1, ATP6V1G2, ATP6V1G3, ATP6V1H, ATP8A1, ATP8B1, ATP8B2, AUH, AWAT1, AWAT2, AZIN2, B3GALNT1, B3GALNT2, B3GALT1, B3GALT2, B3GALT4, B3GALT5, B3GALT6, B3GAT1, B3GAT2, B3GAT3, B3GLCT, B3GNT2,
B3GNT3, B3GNT4, B3GNT5, B3GNT6, B3GNT7, B3GNT8, B3GNT9, B4GALNT1, B4GALNT2, B4GALNT3, B4GALNT4, B4GALT1, B4GALT2, B4GALT3, B4GALT4, B4GALT5, B4GALT6, B4GALT7, B4GAT1, BAAT, BARD1, BBOX1, BCAP31, BCAT1, BCAT2,
BCHE, BCKDHA, BCKDHB, BCKDK, BCO1, BCO2, BDH1, BDH2, BHMT, BHMT2, BIRC6, BLVRA, BLVRB, BMP1, BPGM, BPNT1, BPNT2, BRAP, BRPF1, BSCL2, BST1, BTD, C1GALT1, C1GALT1C1, CA1,
CA12, CA13, CA14, CA2, CA3, CA4, CA5A, CA5B, CA6, CA7, CA9, CAD, CALM1, CALM2, CALM3, CANT1, CAPN3, CARNS1, CARS1, CAT, CBL, CBLB, CBLC, CBLIF, CBLL1,
CBLL2, CBR1, CBR3, CBR4, CBS, CCNB1IP1, CD36, CD38, CDA, CDC34, CDIPT, CDO1, CDS1, CDS2, CDY1, CDY1B, CDY2A, CDY2B, CEL, CEMP1, CEPT1, CERK, CERS1, CERS2, CERS3,
CERS4, CERS5, CERS6, CERT1, CES1, CES2, CES3, CES5A, CH25H, CHAT, CHDH, CHFR, CHI3L1, CHIA, CHIT1, CHKA, CHKB, CHPF, CHPF2, CHPT1, CHST1, CHST10, CHST11, CHST12, CHST13,
CHST14, CHST15, CHST2, CHST3, CHST4, CHST5, CHST6, CHST7, CHST8, CHST9, CHSY1, CHSY3, CINP, CKB, CKM, CKMT1A, CKMT1B, CKMT2, CLCF1, CLOCK, CLPS, CLTRN, CLYBL, CMA1, CMAS,
CMPK1, CMPK2, CMTR1, CNDP1, CNDP2, CNOT4, CNP, COASY, COLGALT1, COLGALT2, COMT, COP1, COPB1, COPB2, COPE, COPG1, COPG2, COQ2, COQ3, COQ5, COQ6, COQ7, COX10, COX4I1, COX4I2,
COX5A, COX5B, COX6A1, COX6A2, COX6B1, COX6B2, COX6C, COX7A1, COX7A2, COX7B, COX7B2, COX7C, COX8A, COXFA4, CP, CPA1, CPA2, CPA3, CPA5, CPA6, CPNE7, CPOX, CPS1, CPT1A, CPT1B,
CPT1C, CPT2, CRAT, CREBBP, CRISP3, CRLS1, CROT, CRYL1, CRYZ, CS, CSAD, CSGALNACT1, CSGALNACT2, CSNK1G2, CTBP1, CTDSPL2, CTH, CTPS1, CTPS2, CTSA, CTSB, CTSC, CTSD, CTSE, CTSF,
CTSG, CTSH, CTSK, CTSL, CTSO, CTSS, CTSV, CTSW, CTSZ, CUBN, CWC27, CYB5D1, CYB5R1, CYB5R2, CYB5R3, CYB5R4, CYB5R5, CYBRD1, CYC1, CYLD, CYP11A1, CYP11B1, CYP11B2, CYP17A1, CYP19A1,
CYP1A1, CYP1A2, CYP1B1, CYP21A2, CYP24A1, CYP26A1, CYP26B1, CYP27A1, CYP27B1, CYP2A13, CYP2A6, CYP2A7, CYP2B6, CYP2C18, CYP2C19, CYP2C8, CYP2C9, CYP2D6, CYP2E1, CYP2F1, CYP2J2, CYP2R1, CYP2S1, CYP2U1, CYP39A1,
CYP3A4, CYP3A43, CYP3A5, CYP3A7, CYP46A1, CYP4A11, CYP4A22, CYP4B1, CYP4F11, CYP4F12, CYP4F2, CYP4F22, CYP4F3, CYP4F8, CYP4V2, CYP4X1, CYP4Z1, CYP51A1, CYP7A1, CYP7B1, CYP8B1, DAD1, DAGLA, DAGLB, DAO,
DARS1, DBH, DBI, DBP, DBT, DCK, DCT, DCTD, DCTPP1, DCXR, DDAH1, DDAH2, DDC, DDO, DDOST, DDX19B, DECR1, DECR2, DEGS1, DEGS2, DERA, DGAT1, DGAT2, DGAT2L6, DGKA,
DGKB, DGKD, DGKE, DGKG, DGKH, DGKI, DGKK, DGKQ, DGKZ, DGUOK, DHCR24, DHCR7, DHDDS, DHDH, DHFR, DHFR2, DHODH, DHPS, DHRS2, DHRS3, DHRS4, DHRS4L2, DHRS9, DHTKD1, DIO1,
DIO2, DIO3, DLAT, DLD, DLST, DMGDH, DNM1, DNM1L, DNM2, DNM3, DNMT1, DNMT3A, DNMT3B, DNMT3L, DOLK, DOLPP1, DOT1L, DPAGT1, DPEP1, DPEP2, DPEP3, DPH5, DPM1, DPM2, DPM3,
DPYD, DPYS, DPYSL2, DSE, DTYMK, DUOX1, DUOX2, DUSP11, DUT, DZIP3, EBP, ECH1, ECHDC2, ECHS1, ECI1, ECI2, EEF1A1, EEF1A2, EEF2, EFL1, EGFL8, EGFR, EHHADH, EHMT1, EHMT2,
EIF4EBP3, ELOVL1, ELOVL2, ELOVL3, ELOVL4, ELOVL5, ELOVL6, ELOVL7, ELP3, ENGASE, ENO1, ENO2, ENO3, ENOPH1, ENPP1, ENPP2, ENPP3, ENPP6, ENPP7, ENTPD1, ENTPD2, ENTPD3, ENTPD4, ENTPD5, ENTPD6,
ENTPD8, EP300, EPHX1, EPHX2, EPRS1, EPX, ESCO1, ESCO2, ESD, ETFA, ETFB, ETFDH, ETNK1, ETNK2, ETNPPL, EXT1, EXT2, EXTL1, EXTL2, EXTL3, EZH1, EZH2, F13A1, F13B, F2,
FAAH, FAAH2, FABP1, FABP12, FABP2, FABP3, FABP4, FABP5, FABP6, FABP7, FABP9, FADS1, FADS2, FADS3, FAH, FAHD1, FAM20B, FAM227B, FANCL, FAR1, FAR2, FARSA, FARSB, FASN, FAXDC2,
FBP1, FBP2, FCSK, FDFT1, FDPS, FDXR, FECH, FGA, FGGY, FH, FHIT, FIG4, FITM1, FITM2, FKBP10, FKBP11, FKBP14, FKBP1A, FKBP1B, FKBP2, FKBP3, FKBP4, FKBP5, FKBP6, FKBP7,
FKBP8, FKBP9, FLAD1, FMO1, FMO2, FMO3, FMO4, FMO5, FN3K, FN3KRP, FNTA, FNTB, FOLR1, FOLR2, FOLR3, FOSL1, FPGS, FPGT, FTCD, FTH1, FTMT, FUCA1, FUCA2, FUT1, FUT2,
FUT3, FUT4, FUT5, FUT6, FUT7, FUT8, FUT9, FXN, FXYD2, G6PC1, G6PC2, G6PC3, G6PD, GAA, GAD1, GAD2, GAL3ST1, GAL3ST2, GAL3ST3, GAL3ST4, GALC, GALE, GALK1, GALK2, GALM,
GALNS, GALNT1, GALNT10, GALNT11, GALNT12, GALNT13, GALNT14, GALNT15, GALNT16, GALNT17, GALNT18, GALNT2, GALNT3, GALNT4, GALNT5, GALNT6, GALNT7, GALNT8, GALNT9, GALNTL6, GALT, GAMT, GANAB, GANC, GAPDH,
GAPDHS, GARS1, GART, GATM, GBA1, GBA2, GBA3, GBE1, GBGT1, GC, GCAT, GCDH, GCH1, GCK, GCLC, GCLM, GCNT1, GCNT2, GCNT3, GCNT4, GCNT7, GCSH, GDA, GDE1, GDPD2,
GFM1, GFM2, GFPT1, GFPT2, GFUS, GGACT, GGCT, GGH, GGPS1, GGT1, GGT5, GGT6, GGT7, GGTLC1, GGTLC2, GGTLC3, GK, GK2, GK3, GK5, GLA, GLB1, GLB1L, GLCE, GLDC,
GLE1, GLO1, GLOD4, GLRX, GLRX2, GLS, GLS2, GLT6D1, GLT8D1, GLT8D2, GLTP, GLUD1, GLUD2, GLUL, GLYAT, GLYATL1, GLYATL2, GLYATL3, GLYCTK, GM2A, GMDS, GMPPB, GMPR, GMPR2, GMPS,
GNE, GNMT, GNPAT, GNPDA1, GNPDA2, GNPNAT1, GNPTAB, GNS, GOT1, GOT1L1, GOT2, GPAA1, GPAM, GPAT2, GPAT3, GPAT4, GPCPD1, GPD1, GPD1L, GPD2, GPHN, GPI, GPIHBP1, GPLD1, GPT,
GPT2, GPX1, GPX2, GPX3, GPX4, GPX5, GPX6, GPX7, GPX8, GRHPR, GRK1, GRK2, GRK3, GRK7, GSR, GSS, GSTA1, GSTA2, GSTA3, GSTA4, GSTA5, GSTK1, GSTM1, GSTM2, GSTM3,
GSTM4, GSTM5, GSTO1, GSTO2, GSTP1, GSTT2B, GSTZ1, GTF3C4, GUCY1A1, GUCY1A2, GUCY1B1, GUCY2C, GUCY2D, GUCY2F, GUK1, GUSB, GYG1, GYG2, GYS1, GYS2, H6PD, HAAO, HACD1, HACD2, HACD3,
HACD4, HACE1, HACL1, HADH, HADHA, HADHB, HAGH, HAGHL, HAL, HAO1, HAO2, HARS1, HAS1, HAS2, HAS3, HAT1, HCCS, HCN1, HCN4, HDC, HDLBP, HECTD1, HECTD2, HECTD3, HECW1,
HECW2, HEPH, HERC1, HERC2, HERC3, HERC4, HEXA, HEXB, HEXD, HGD, HGSNAT, HHAT, HIBADH, HIBCH, HIF1A, HIF1AN, HIGD2A, HIRIP3, HK1, HK2, HK3, HKDC1, HLCS, HLTF, HMBS,
HMGCL, HMGCLL1, HMGCR, HMGCS1, HMGCS2, HMOX1, HMOX2, HNMT, HOGA1, HPD, HPGD, HPGDS, HPRT1, HPS3, HPSE, HPSE2, HS2ST1, HS3ST1, HS3ST2, HS3ST3A1, HS3ST3B1, HS3ST4, HS3ST5, HS3ST6, HS6ST1,
HS6ST2, HS6ST3, HSD11B1, HSD11B1L, HSD11B2, HSD17B1, HSD17B10, HSD17B11, HSD17B12, HSD17B14, HSD17B2, HSD17B3, HSD17B4, HSD17B6, HSD17B7, HSD17B8, HSD3B1, HSD3B2, HSD3B7, HTATIP2, HUWE1, HYAL1, HYAL2, HYAL3, HYAL4,
HYI, HYKK, IARS1, ICMT, IDH1, IDH2, IDH3A, IDH3B, IDH3G, IDI1, IDI2, IDNK, IDO1, IDO2, IDS, IDUA, IL4I1, IMPA1, IMPA2, IMPDH1, IMPDH2, INMT, INPP1, INPP4A, INPP4B,
INPP5A, INPP5B, INPP5D, INPP5E, INPP5F, INPP5J, INPP5K, INPPL1, IP6K1, IP6K2, IP6K3, IPMK, IPPK, ISYNA1, ITCH, ITPA, ITPK1, ITPKA, ITPKB, ITPKC, IVD, KANSL3, KARS1, KAT2A, KAT2B,
KAT5, KAT6A, KAT6B, KAT7, KAT8, KCNJ11, KCNJ8, KDSR, KHK, KL, KLHL23, KLK1, KLK2, KMO, KMT2A, KMT2B, KMT2C, KMT2D, KMT5A, KMT5B, KMT5C, KPNA6, KYAT1, KYAT3, KYNU,
L2HGDH, LALBA, LAP3, LARS1, LBR, LCAT, LCLAT1, LCT, LDHA, LDHAL6A, LDHAL6B, LDHB, LDHC, LDHD, LDLR, LENEP, LGMN, LHPP, LIAS, LIPA, LIPC, LIPE, LIPF, LIPG, LIPT1,
LIPT2, LOX, LOXL2, LPCAT1, LPCAT2, LPCAT3, LPCAT4, LPGAT1, LPIN1, LPIN2, LPIN3, LPL, LPO, LRAT, LRP2, LRRC51, LRSAM1, LSS, LTA4H, LTC4S, LYPLA1, LYPLA2, LYZL1, MACROD1, MACROD2,
MAN1A1, MAN1A2, MAN1B1, MAN1C1, MAN2A1, MAN2A2, MAN2B1, MAN2B2, MAN2C1, MANBA, MANSC1, MAOA, MAOB, MARCHF1, MARCHF10, MARCHF11, MARCHF2, MARCHF3, MARCHF4, MARCHF5, MARCHF6, MARCHF7, MARCHF8, MARCHF9, MARS1,
MARS2, MAT1A, MAT2A, MAT2B, MBOAT1, MBOAT2, MBOAT4, MBOAT7, MCAT, MCCC1, MCCC2, MCEE, MDH1, MDH1B, MDH2, MDM2, MDP1, ME1, ME2, ME3, MECR, METTL1, METTL3, MGAM, MGAT1,
MGAT2, MGAT3, MGAT4A, MGAT4B, MGAT4C, MGAT5, MGAT5B, MGLL, MGMT, MGRN1, MGST1, MGST2, MGST3, MIB1, MIB2, MID1, MIF, MINPP1, MIOX, MKRN1, MKRN2, MKRN3, MLYCD, MMAA, MMAB,
MMUT, MOCS1, MOCS2, MOGAT1, MOGAT2, MOGAT3, MOGS, MPC1, MPC1L, MPC2, MPI, MPO, MPST, MRI1, MRPL58, MSMO1, MSRA, MT-ATP6, MT-ATP8, MT-CO1, MT-CO2, MT-CO3, MT-CYB, MT-ND1, MT-ND2,
MT-ND3, MT-ND4, MT-ND4L, MT-ND5, MT-ND6, MTAP, MTFMT, MTHFD1, MTHFD1L, MTHFD2, MTHFD2L, MTHFR, MTHFS, MTM1, MTMR1, MTMR12, MTMR14, MTMR2, MTMR6, MTMR7, MTMR8, MTPAP, MTR, MTREX, MTRR,
MUL1, MVD, MVK, MYCBP2, MYLIP, MYLK, MYLK2, MYLK3, MYLK4, MYO5B, NAA10, NAA11, NAA15, NAA20, NAA30, NAA40, NAA50, NAA60, NAA80, NAAA, NADK, NADK2, NADSYN1, NAE1, NAGA,
NAGK, NAGLU, NAGPA, NAGS, NALCN, NAMPT, NANP, NANS, NAPRT, NARS1, NAT1, NAT10, NAT14, NAT16, NAT2, NAT8, NAT9, NCOA1, NCOA3, NDC1, NDST1, NDST2, NDST3, NDST4, NDUFA1,
NDUFA10, NDUFA11, NDUFA12, NDUFA13, NDUFA2, NDUFA3, NDUFA5, NDUFA6, NDUFA7, NDUFA8, NDUFA9, NDUFAB1, NDUFB1, NDUFB10, NDUFB11, NDUFB2, NDUFB3, NDUFB4, NDUFB5, NDUFB6, NDUFB7, NDUFB8, NDUFB9, NDUFC1, NDUFC2,
NDUFS1, NDUFS2, NDUFS3, NDUFS4, NDUFS5, NDUFS6, NDUFS7, NDUFS8, NDUFV1, NDUFV2, NDUFV3, NEDD4, NEDD4L, NEU1, NEU2, NEU3, NEU4, NEURL1, NEURL1B, NGLY1, NHLRC1, NIT2, NKTR, NLN, NME1,
NME2, NME3, NME4, NME6, NME7, NMNAT1, NMNAT2, NMNAT3, NMRK1, NMRK2, NMT1, NMT2, NNMT, NNT, NOL9, NOS1, NOS2, NOS3, NPC1, NPC1L1, NPEPPS, NPL, NPR1, NPR2, NQO1,
NQO2, NRF1, NSD1, NSD2, NSD3, NSDHL, NT5C, NT5C1A, NT5C1B, NT5C2, NT5C3A, NT5C3B, NT5DC3, NT5E, NT5M, NTAN1, NTAQ1, NTPCR, NUDT10, NUDT11, NUDT12, NUDT14, NUDT2, NUDT3, NUDT4,
NUDT5, NUDT9, NUP107, NUP133, NUP153, NUP155, NUP160, NUP188, NUP205, NUP210, NUP210L, NUP214, NUP35, NUP37, NUP42, NUP43, NUP50, NUP54, NUP58, NUP62, NUP62CL, NUP85, NUP88, NUP93, NUP98,
OARD1, OAT, OCA2, OCRL, ODC1, OGA, OGDH, OGT, OLAH, OPLAH, OTC, OTUD5, OXCT1, OXCT2, OXSM, P4HA1, P4HA2, P4HA3, P4HB, PADI1, PADI2, PADI3, PADI4, PADI6, PAFAH1B1,
PAFAH1B2, PAFAH1B3, PAFAH2, PAH, PAICS, PAM, PANK1, PANK2, PANK3, PANK4, PAOX, PAPOLA, PAPOLB, PAPOLG, PAPSS1, PAPSS2, PARP1, PARP10, PARP11, PARP12, PARP14, PARP15, PARP16, PARP2, PARP3,
PARP4, PARP6, PARP8, PARP9, PC, PCBD1, PCBD2, PCCA, PCCB, PCK1, PCK2, PCMT1, PCTP, PCYOX1, PCYT1A, PCYT1B, PCYT2, PDE10A, PDE11A, PDE1A, PDE1B, PDE1C, PDE2A, PDE3A, PDE3B,
PDE4A, PDE4B, PDE4C, PDE4D, PDE5A, PDE6A, PDE6B, PDE6C, PDE6G, PDE6H, PDE7A, PDE7B, PDE8A, PDE8B, PDE9A, PDF, PDHA1, PDHA2, PDHB, PDHX, PDIA3, PDIA4, PDIA5, PDIA6, PDK1,
PDK2, PDK3, PDK4, PDP1, PDP2, PDPR, PDSS1, PDSS2, PDXK, PDXP, PDZD4, PECR, PEMT, PEPD, PFAS, PFKFB1, PFKFB2, PFKFB3, PFKFB4, PFKL, PFKM, PFKP, PGAM1, PGAM2, PGAM4,
PGAP1, PGD, PGGHG, PGK1, PGK2, PGLS, PGLYRP1, PGLYRP2, PGLYRP3, PGLYRP4, PGM1, PGM2, PGM2L1, PGM3, PGP, PGS1, PHGDH, PHKA1, PHKA2, PHKB, PHKG1, PHKG2, PHOSPHO1, PHOSPHO2, PHPT1,
PHYH, PHYKPL, PI4K2A, PI4K2B, PI4KA, PI4KB, PIGA, PIGB, PIGC, PIGF, PIGG, PIGH, PIGK, PIGL, PIGM, PIGN, PIGO, PIGP, PIGQ, PIGS, PIGT, PIGU, PIGV, PIGW, PIGX,
PIGY, PIGZ, PIK3C2A, PIK3C2B, PIK3C2G, PIK3C3, PIK3CA, PIK3CB, PIK3CD, PIK3CG, PIK3R1, PIK3R2, PIK3R3, PIK3R5, PIKFYVE, PIN1, PIN4, PIP4K2A, PIP4K2B, PIP4K2C, PIP4P1, PIP4P2, PIP5K1A, PIP5K1B, PIP5K1C,
PIP5KL1, PIPOX, PISD, PJA1, PJA2, PKLR, PKM, PLA2G10, PLA2G12A, PLA2G15, PLA2G1B, PLA2G2A, PLA2G2D, PLA2G2E, PLA2G2F, PLA2G3, PLA2G4A, PLA2G4B, PLA2G4C, PLA2G4D, PLA2G4E, PLA2G4F, PLA2G5, PLA2G6, PLA2G7,
PLAAT2, PLAAT3, PLB1, PLCB1, PLCB2, PLCB3, PLCB4, PLCD1, PLCD3, PLCD4, PLCE1, PLCG1, PLCG2, PLCH1, PLCH2, PLCXD2, PLCZ1, PLD1, PLD2, PLD6, PLG, PLIN1, PLIN2, PLIN3, PLIN4,
PLOD1, PLOD2, PLOD3, PLPP1, PLPP2, PLPP3, PLPP4, PLPP5, PLPP6, PLPPR2, PLPPR3, PLPPR4, PMM1, PMM2, PMPCA, PMVK, PNCK, PNKP, PNLIP, PNLIPRP1, PNLIPRP2, PNLIPRP3, PNMT, PNP, PNPLA2,
PNPLA3, PNPLA4, PNPLA6, PNPLA7, PNPLA8, PNPO, POFUT3, POFUT4, POLA1, POLA2, POLB, POLD1, POLD2, POLD3, POLD4, POLE, POLE2, POLE3, POLE4, POLG, POLG2, POLH, POLI, POLK, POLL,
POLM, POLN, POLQ, POLR1A, POLR1B, POLR1C, POLR1D, POLR1E, POLR1H, POLR2A, POLR2B, POLR2C, POLR2D, POLR2E, POLR2F, POLR2G, POLR2H, POLR2I, POLR2J, POLR2K, POLR2L, POLR3A, POLR3B, POLR3C, POLR3D,
POLR3E, POLR3F, POLR3G, POLR3GL, POLR3H, POLR3K, POLRMT, POM121, POMGNT1, POMT1, POMT2, PON1, PON2, PON3, POR, PORCN, PPA1, PPA2, PPAT, PPCDC, PPCS, PPIA, PPIAL4A, PPIAL4E, PPIAL4G,
PPIB, PPIC, PPID, PPIE, PPIF, PPIG, PPIH, PPIL1, PPIL2, PPIL3, PPIL4, PPIP5K1, PPIP5K2, PPM1L, PPOX, PPP1R3B, PPP1R3C, PPT1, PPT2, PPWD1, PRDX1, PRDX2, PRDX3, PRDX5, PRDX6,
PREP, PRKD1, PRKN, PRODH, PRODH2, PRPS1, PRPS1L1, PRPS2, PRUNE1, PSAP, PSAT1, PSPH, PTDSS1, PTDSS2, PTEN, PTGDS, PTGES, PTGES2, PTGES3, PTGIS, PTGR1, PTGR3, PTGS1, PTGS2, PTPMT1,
PTPRQ, PTRH1, PTRH2, PTS, PUS1, PXDN, PXYLP1, PYCR1, PYCR2, PYCR3, PYGB, PYGL, PYGM, PYURF, QARS1, QDPR, QPCT, QPRT, QTGAL, QTRT1, QTRT2, RAD1, RAD18, RAD9A, RAE1,
RAG1, RALBP1, RANBP2, RARS1, RBAK, RBBP6, RBKS, RBP1, RBP2, RBP3, RBP4, RCHY1, RDH10, RDH11, RDH12, RDH13, RDH14, RDH16, RDH5, RDH8, RENBP, REV3L, RFC5, RFK, RFWD3,
RGN, RHAG, RHBG, RHCG, RING1, RLBP1, RNF103, RNF115, RNF123, RNF125, RNF126, RNF128, RNF13, RNF130, RNF133, RNF138, RNF139, RNF14, RNF144A, RNF144B, RNF146, RNF149, RNF152, RNF167, RNF180,
RNF182, RNF185, RNF187, RNF19A, RNF19B, RNF2, RNF20, RNF216, RNF217, RNF25, RNF31, RNF40, RNF41, RNF5, RNF8, RNGTT, RNMT, RNPEP, RPE, RPE65, RPEL1, RPIA, RPL36A, RPN1, RPN2,
RPP14, RPUSD4, RRM1, RRM2, RRM2B, RTCA, RWDD2A, SACM1L, SAE1, SAPCD1, SARDH, SARS1, SAT1, SAT2, SATL1, SC5D, SCARB1, SCARF2, SCCPDH, SCD, SCD5, SCLY, SCN10A, SCN11A, SCN1A,
SCN2A, SCN3A, SCN4A, SCN5A, SCN7A, SCN8A, SCN9A, SCNN1A, SCNN1B, SCNN1D, SCNN1G, SCP2, SDC1, SDHA, SDHB, SDHC, SDHD, SDR16C5, SDR42E1, SDR42E2, SDR9C7, SDS, SDSL, SEC11A, SEC11C,
SEC13, SEH1L, SELENOI, SEPHS1, SEPHS2, SERPINA1, SERPINA3, SETD1A, SETD1B, SETD2, SETD5, SETD7, SETDB1, SETDB2, SETMAR, SFXN1, SFXN3, SGMS1, SGMS2, SGPL1, SGPP1, SGPP2, SGSH, SH3BP1, SH3GLB1,
SH3RF1, SH3RF2, SH3RF3, SHMT1, SHMT2, SHPK, SHPRH, SI, SIAE, SIAH1, SIAH2, SIRT1, SIRT2, SIRT3, SIRT5, SIRT6, SIRT7, SLC10A1, SLC10A2, SLC10A6, SLC11A1, SLC11A2, SLC12A1, SLC12A2, SLC12A3,
SLC12A4, SLC12A5, SLC12A6, SLC12A7, SLC13A1, SLC13A2, SLC13A3, SLC13A4, SLC13A5, SLC14A1, SLC14A2, SLC15A1, SLC15A2, SLC15A3, SLC15A4, SLC16A1, SLC16A10, SLC16A12, SLC16A13, SLC16A2, SLC16A3, SLC16A4, SLC16A5, SLC16A6, SLC16A7,
SLC16A8, SLC16A9, SLC17A1, SLC17A2, SLC17A3, SLC17A4, SLC17A5, SLC17A6, SLC17A7, SLC17A8, SLC18A1, SLC18A2, SLC18A3, SLC19A1, SLC19A2, SLC19A3, SLC1A1, SLC1A2, SLC1A3, SLC1A4, SLC1A5, SLC1A6, SLC1A7, SLC20A1, SLC20A2,
SLC22A1, SLC22A10, SLC22A11, SLC22A12, SLC22A13, SLC22A15, SLC22A16, SLC22A2, SLC22A3, SLC22A4, SLC22A5, SLC22A6, SLC22A7, SLC22A8, SLC22A9, SLC23A1, SLC23A2, SLC24A1, SLC24A2, SLC24A3, SLC24A4, SLC24A5, SLC25A1, SLC25A10, SLC25A11,
SLC25A12, SLC25A13, SLC25A14, SLC25A15, SLC25A16, SLC25A17, SLC25A18, SLC25A19, SLC25A2, SLC25A20, SLC25A21, SLC25A22, SLC25A26, SLC25A27, SLC25A28, SLC25A29, SLC25A3, SLC25A32, SLC25A33, SLC25A36, SLC25A37, SLC25A38, SLC25A39, SLC25A4, SLC25A40,
SLC25A42, SLC25A5, SLC25A6, SLC26A1, SLC26A11, SLC26A2, SLC26A3, SLC26A4, SLC26A6, SLC26A7, SLC26A8, SLC26A9, SLC27A1, SLC27A2, SLC27A3, SLC27A4, SLC27A5, SLC27A6, SLC28A1, SLC28A2, SLC28A3, SLC29A1, SLC29A2, SLC29A3, SLC29A4,
SLC2A1, SLC2A10, SLC2A11, SLC2A12, SLC2A13, SLC2A14, SLC2A2, SLC2A3, SLC2A4, SLC2A5, SLC2A6, SLC2A7, SLC2A8, SLC2A9, SLC30A1, SLC30A6, SLC30A7, SLC31A1, SLC32A1, SLC33A1, SLC34A1, SLC34A2, SLC34A3, SLC35A1, SLC35A2,
SLC35A3, SLC35B2, SLC35B4, SLC35C1, SLC35D1, SLC35D2, SLC36A1, SLC36A2, SLC36A3, SLC36A4, SLC37A1, SLC38A1, SLC38A2, SLC38A3, SLC38A4, SLC38A5, SLC39A1, SLC39A10, SLC39A14, SLC39A2, SLC39A3, SLC39A4, SLC39A5, SLC39A6, SLC39A7,
SLC39A8, SLC3A1, SLC3A2, SLC40A1, SLC41A1, SLC41A2, SLC43A1, SLC43A2, SLC44A1, SLC44A2, SLC44A3, SLC44A4, SLC44A5, SLC46A1, SLC47A1, SLC47A2, SLC4A1, SLC4A10, SLC4A2, SLC4A3, SLC4A4, SLC4A5, SLC4A7, SLC4A8, SLC4A9,
SLC51A, SLC51B, SLC52A1, SLC52A2, SLC52A3, SLC5A1, SLC5A10, SLC5A11, SLC5A12, SLC5A2, SLC5A3, SLC5A5, SLC5A6, SLC5A7, SLC5A8, SLC5A9, SLC67A1, SLC6A1, SLC6A11, SLC6A12, SLC6A13, SLC6A14, SLC6A15, SLC6A18, SLC6A19,
SLC6A2, SLC6A20, SLC6A3, SLC6A4, SLC6A5, SLC6A6, SLC6A7, SLC6A8, SLC6A9, SLC7A1, SLC7A10, SLC7A11, SLC7A2, SLC7A3, SLC7A5, SLC7A6, SLC7A7, SLC7A8, SLC7A9, SLC8A1, SLC8A2, SLC8A3, SLC8B1, SLC9A1, SLC9A2,
SLC9A3, SLC9A4, SLC9A5, SLC9A7, SLC9A8, SLC9A9, SLCO1A2, SLCO1B1, SLCO1B3, SLCO1C1, SLCO2A1, SLCO2B1, SLCO3A1, SLCO4A1, SMOX, SMPD1, SMPD2, SMPD3, SMPD4, SMS, SMURF1, SMURF2, SMYD3, SOAT1, SOAT2,
SOD1, SOD3, SORD, SPAM1, SPCS1, SPCS2, SPCS3, SPHK1, SPHK2, SPR, SPTLC1, SPTLC2, SPTLC3, SQLE, SRD5A1, SRD5A2, SRD5A3, SRM, SRPK3, SRR, ST3GAL1, ST3GAL2, ST3GAL3, ST3GAL4, ST3GAL5,
ST3GAL6, ST6GAL1, ST6GAL2, ST6GALNAC1, ST6GALNAC2, ST6GALNAC3, ST6GALNAC4, ST6GALNAC5, ST6GALNAC6, ST8SIA1, ST8SIA4, ST8SIA5, STAMBP, STAMBPL1, STAR, STARD10, STARD13, STARD3, STARD4, STARD5, STARD6, STARD7, STARD8, STARD9, STRA6,
STS, STT3A, STT3B, STUB1, SUCLA2, SUCLG1, SUCLG2, SULT1A1, SULT1A2, SULT1A3, SULT1A4, SULT1B1, SULT1C2, SULT1C4, SULT1E1, SULT2A1, SULT2B1, SULT4A1, SUOX, SUV39H1, SUV39H2, SYNJ1, SYNJ2, SYVN1, TAF9,
TAFAZZIN, TALDO1, TARS1, TAT, TBCB, TBXAS1, TCIRG1, TDO2, TECR, TECRL, TENT2, TENT4A, TFRC, TGDS, TGM1, TGM2, TGM3, TGM4, TGM5, TGM6, TGM7, TH, THEM4, THEM5, THNSL1,
THOP1, THTPA, TICRR, TIGAR, TIPARP, TK1, TK2, TKFC, TKT, TKTL1, TKTL2, TM7SF2, TMLHE, TMPPE, TMX3, TNKS, TNKS2, TNNI3K, TNRC6B, TNS2, TOPORS, TPCN1, TPCN2, TPH1, TPH2,
TPI1, TPK1, TPMT, TPO, TPP1, TPR, TPSAB1, TPSB2, TPSD1, TPST1, TPST2, TPTE2, TRAF7, TRDMT1, TREH, TREX1, TREX2, TRHDE, TRIM11, TRIM32, TRIM33, TRIM5, TRIM63, TRIP12, TRIT1,
TRMT1, TRMT11, TRMU, TRNT1, TST, TTC3, TTL, TUFM, TUSC3, TUT1, TUT4, TUT7, TXN, TXN2, TXNRD1, TXNRD2, TXNRD3, TYMP, TYMS, TYR, TYRP1, TYW2, UAP1, UAP1L1, UBA1,
UBA2, UBA3, UBA6, UBA7, UBAC2, UBE2A, UBE2B, UBE2C, UBE2D1, UBE2D2, UBE2D3, UBE2D4, UBE2E1, UBE2E2, UBE2E3, UBE2F, UBE2G1, UBE2G2, UBE2H, UBE2I, UBE2J1, UBE2J2, UBE2K, UBE2L3, UBE2L6,
UBE2M, UBE2N, UBE2O, UBE2Q1, UBE2Q2, UBE2QL1, UBE2R2, UBE2S, UBE2T, UBE2U, UBE2W, UBE2Z, UBE3A, UBE3B, UBE3C, UBE4A, UBE4B, UBIAD1, UBR1, UBR2, UBR3, UBR4, UBR5, UBR7, UCK1,
UCK2, UCKL1, UCP1, UCP2, UCP3, UGCG, UGDH, UGGT1, UGGT2, UGP2, UGT1A1, UGT1A10, UGT1A3, UGT1A4, UGT1A5, UGT1A6, UGT1A7, UGT1A8, UGT1A9, UGT2A1, UGT2A3, UGT2B10, UGT2B11, UGT2B15, UGT2B17,
UGT2B28, UGT2B4, UGT2B7, UGT3A1, UGT3A2, UGT8, UHRF1, UHRF2, UMPS, UPB1, UPP1, UPP2, UPRT, UQCR10, UQCR11, UQCRB, UQCRC1, UQCRC2, UQCRFS1, UQCRH, UQCRQ, URAD, UROC1, UROD, UROS,
USP1, USP10, USP11, USP12, USP13, USP14, USP15, USP16, USP17L2, USP17L22, USP17L24, USP17L25, USP17L26, USP17L27, USP17L28, USP17L29, USP17L30, USP17L5, USP18, USP19, USP2, USP20, USP21, USP22, USP24,
USP25, USP26, USP27X, USP28, USP29, USP3, USP30, USP31, USP32, USP33, USP34, USP35, USP36, USP37, USP38, USP4, USP40, USP42, USP43, USP44, USP45, USP46, USP47, USP48, USP49,
USP5, USP51, USP6, USP7, USP8, USP9X, USP9Y, UST, UXS1, VAPB, VARS1, VKORC1, VNN1, VNN2, VPS29, WARS1, WWOX, WWP1, WWP2, XDH, XPO6, XPO7, XPR1, XYLB, XYLT1,
XYLT2, YARS1, YKT6, ZC3HAV1, ZDHHC1, ZDHHC11, ZDHHC11B, ZDHHC12, ZDHHC13, ZDHHC14, ZDHHC15, ZDHHC16, ZDHHC17, ZDHHC18, ZDHHC19, ZDHHC2, ZDHHC20, ZDHHC21, ZDHHC22, ZDHHC23, ZDHHC24, ZDHHC3, ZDHHC4, ZDHHC5, ZDHHC6,
ZDHHC7, ZDHHC8, ZDHHC9, ZMPSTE24, ZNRF1, ZNRF2, ZSWIM2
